Organism: Caenorhabditis elegans
Source: WormEnrichr library GO Molecular Function 2018
Set type: genes annotated to a Gene Ontology molecular function

Genes (56):
- tbb-4 (Tubulin beta-4 chain)
- arf-6 (ADP-ribosylation factor 6)
- Y19D2B.1 (Tubulin_C domain-containing protein)
- tba-4 (Tubulin alpha chain)
- Y52B11A.4 (GTP-binding protein GEM)
- cat-4 (GTP cyclohydrolase 1)
- tba-1 (Tubulin alpha chain)
- tax-2 (Cyclic nucleotide-binding domain-containing protein)
- tba-6 (Tubulin alpha chain)
- unc-132 (NadR/Ttd14 AAA domain-containing protein)
- miro-1 (Mitochondrial Rho GTPase 1)
- warf-1 (ADP-ribosylation factor 1-like 1)
- arl-5 (ADP-ribosylation factor-like protein 5)
- arf-5 (ADP-ribosylation factor)
- tba-5 (Tubulin alpha chain)
- cdc-42 (Cell division control protein 42 homolog)
- arc-1 (E3 ubiquitin-protein ligase arc-1)
- tbg-1 (Tubulin gamma chain)
- gpa-16 (Guanine nucleotide-binding protein alpha-16 subunit)
- tba-7 (Tubulin alpha chain)
- tbb-6 (Tubulin beta chain)
- let-60 (Ras protein let-60)
- pak-1 (Serine/threonine-protein kinase pak-1)
- sucl-1 (Succinate--CoA ligase)
- tax-4 (Cyclic nucleotide-gated channel)
- tbb-2 (Tubulin beta-2 chain)
- drp-1 (Dynamin-1-like protein drp-1)
- mec-7 (Tubulin beta-1 chain)
- Y71H2AM.12 (Ras-related protein Rab-18)
- tba-8 (Tubulin alpha-8 chain)
- crp-1 (Cdc-42 Related Protein)
- goa-1 (Guanine nucleotide-binding protein G(o) subunit alpha)
- sucl-2 (Succinate--CoA ligase)
- Y61A9LA.10 (Bms1-type G domain-containing protein)
- arl-6 (ADP-ribosylation factor-like protein 6)
- arl-1 (ADP-ribosylation factor-like protein 1)
- rho-1 (Ras-like GTP-binding protein rhoA)
- tbb-1 (Tubulin beta chain)
- rab-6.2 (Ras-related protein rab-6.2)
- cng-3 (Cyclic nucleotide-binding domain-containing protein)
- rab-11.1 (Ras-related protein rab-11.1)
- tba-9 (Tubulin alpha chain)
- mec-12 (Detyrosinated tubulin alpha-3 chain)
- ced-10 (Ras-related protein ced-10)
- cng-1 (Cyclic nucleotide-binding domain-containing protein)
- tag-151 (Pre-rRNA-processing protein TSR1 homolog)
- tba-2 (Tubulin alpha-2 chain)
- chw-1 (CHp/Wrch Rho-like protein homolog)
- rac-2 (Ras-related protein rac-2)
- arf-1 (ADP-ribosylation factor 1-like 2)
- ben-1 (Tubulin beta chain)
- nst-1 (Guanine nucleotide-binding protein-like 3 homolog)
- che-6 (Cyclic nucleotide-binding domain-containing protein)
- mig-2 (Ras-related C3 botulinum toxin substrate 1;Signal recognition particle protein)
- unc-108 (Ras-related protein Rab-2)
- cng-2 (Cyclic nucleotide-binding domain-containing protein)

Gene list: guanyl ribonucleotide binding (GO:0032561)
